# transforming growth factor beta receptor activity, type II

Organism: Rattus norvegicus
Source: Gene Ontology annotations
Aspect: molecular function
Evidence codes: IDA direct assay; IEA electronic annotation; IMP mutant phenotype; ISO sequence orthology; TAS traceable author statement

Combining with transforming growth factor beta to initiate a change in cell activity; upon ligand binding, binds to and catalyzes the phosphorylation of a type I TGF-beta receptor.

Genes annotated directly (2):
- Amhr2 (anti-Mullerian hormone receptor type 2): enables, IDA PMID:11376112; IEA; ISO
- Tgfbr2 (transforming growth factor, beta receptor 2): enables, TAS PMID:12183510; IMP PMID:18684975; IEA; ISO

Identifier: GO:0005026
Synonyms: type II TGF-beta receptor activity; type II TGFbeta receptor activity; type II transforming growth factor beta receptor activity
Parent terms: is a transforming growth factor beta receptor activity
